# positive regulation of Wnt signaling pathway

Organism: Homo sapiens
Source: miEAA, miRPathDB GO Biological process mature

microRNAs (23):
hsa-miR-132-3p, hsa-miR-138-5p, hsa-miR-15a-5p, hsa-miR-15b-5p, hsa-miR-16-5p, hsa-miR-186-5p, hsa-miR-195-5p, hsa-miR-199a-5p, hsa-miR-19b-3p, hsa-miR-200a-3p, hsa-miR-21-5p, hsa-miR-218-5p, hsa-miR-324-5p, hsa-miR-34c-3p, hsa-miR-4272, hsa-miR-4700-5p, hsa-miR-548ac, hsa-miR-548bb-3p, hsa-miR-548d-3p, hsa-miR-548h-3p, hsa-miR-548z, hsa-miR-646, hsa-miR-744-5p
